microRNA set: NXN
Species: Homo sapiens
Database: miEAA, NPInter precursor

microRNAs (2):
hsa-mir-107 hsa-mir-320a
